Organism: Homo sapiens
Source: Probes & Drugs

Targets (4):
- MC1R (melanocortin 1 receptor): cellular pActivity 6.2
- MC3R (melanocortin 3 receptor): cellular pActivity 6.21
- MC4R (melanocortin 4 receptor): cellular pActivity 7.6
- MC5R (melanocortin 5 receptor): cellular pActivity 6.36

Compound: CHEMBL3601426
